Oral Ulcer
Homo sapiens, Rat Genome Database disease ontology annotations

A loss of mucous substance of the mouth showing local excavation of the surface, resulting from the sloughing of inflammatory necrotic tissue. It is the result of a variety of causes, e.g., denture irritation, aphthous stomatitis (STOMATITIS, APHTHOUS); NOMA; necrotizing gingivitis (GINGIVITIS, NECROTIZING ULCERATIVE); TOOTHBRUSHING; and various irritants. (From Jablonski, Dictionary of Dentistry, 1992, p842)

Identifier: DOID:9005005
Synonyms: Mouth Ulcer; Mouth Ulcers; Oral Ulcers
Parent terms: is a mouth disease; is a Ulcer; is a aphthous stomatitis
Evidence codes: EXP inferred from experiment; IAGP association of genotype and phenotype; IEP expression pattern; ISO sequence orthology

Genes annotated directly (7):
- EDN1 (endothelin 1): EXP from CTD PMID:16391412
- HSPD1 (heat shock protein family D (Hsp60) member 1): IEP PMID:20580281
- IKBKG (inhibitor of nuclear factor kappa B kinase regulatory subunit gamma): IAGP from ClinVar PMID:25741868
- LEP (leptin): EXP from CTD PMID:16391412
- STAT4 (signal transducer and activator of transcription 4): IAGP PMID:21719445
- TBX21 (T-box transcription factor 21): treatment, ISO PMID:37890261
- VPS13B (vacuolar protein sorting 13 homolog B): IAGP from ClinVar
